defense response to Gram-negative bacterium (GO:0050829)
Danio rerio, FishEnrichr library GO Biological Process GeneRIF Predicted zscore

Set type: genes predicted for the term from their co-expression with genes already linked to it

Genes (88):
aicda, apol1, arl6ip1, arrb2b, cap1, ccm2, ccr7, cd180, cd79a, cebp1, cebpa, cfl1l, csf3a, cxcl11.8, cxcl8a, cxcr2, cxcr4b, cybb, cyp19a1a, elovl5, enpp1, entpd1, erg, fgf23, fli1rs,
flna, gadd45aa, glrx2, gpr132b, gpr183a, havcr1, hlx1, ifng1r, il1b, il6, il6r, il7r, inpp5d, klf2b, LOC100149700, LOC799203, loxl3b, ly86, mboat4, mcu, mmp13a.1, mmp25b, mpx, myb, myd88,
nfkb1, nherf1a, nme2b.1, pdcd2, pitpnaa, pmaip1, poc1b, ponzr1, psmd10, pth1b, pth4, ptpn6, pxna, rgs2, rnf152, rpl3, runx3, scinlb, selp, septin9b, slc7a3a, slc7a7, snx5, socs1a, spast,
spi1b, tfpi2, tgfb1b, ticam1, tlr5a, tlr5b, tnfa, tnfb, tnfrsf1a, trpv1, wasb, zap70, zgc:162025
